Organism: Drosophila melanogaster
Source: Alliance of Genome Resources disease annotations
Evidence codes: IEA electronic annotation

Associated genes (1):
- mRpS14 (mitochondrial ribosomal protein S14): implicated via orthology, IEA based on MRPS14 (Hsa)

Disease: combined oxidative phosphorylation deficiency 38
A combined oxidative phosphorylation deficiency that has material basis in homozygous or compound heterozygous mutation in the MRPS14 gene on chromosome 1q25.1.
Identifier: DOID:0111466
Synonyms: COXPD38; MRPS14-related condition
Parent terms: is a autosomal recessive disease; is a combined oxidative phosphorylation deficiency
